Organism: Xenopus laevis
Source: Gene Ontology annotations
Aspect: molecular function
Evidence codes: IEA electronic annotation

Genes annotated directly: enables, IEA (4):
- ncmap.L (non-compact myelin associated protein L homeolog)
- mbp.S (myelin basic protein S homeolog)
- mbp.L (myelin basic protein L homeolog)
- ncmap.S (non-compact myelin associated protein S homeolog)

GO term: structural constituent of myelin sheath
The action of a molecule that contributes to the structural integrity of the myelin sheath of a nerve.
Identifier: GO:0019911
Parent terms: is a structural molecule activity
